DNAH17-AS1
Homo sapiens, Enrichr library lncHUB lncRNA Co-Expression

Set type: genes whose expression correlates most with the named gene across public RNA-seq samples
Resource: https://amp.pharm.mssm.edu/lnchub/

Genes (100):
- ADGRF4 (adhesion G protein-coupled receptor F4)
- AHNAK2 (AHNAK nucleoprotein 2)
- ANLN (anillin, actin binding protein)
- ARHGEF4 (Rho guanine nucleotide exchange factor 4)
- ATP1B3 (ATPase Na+/K+ transporting subunit beta 3)
- BICD2 (BICD cargo adaptor 2)
- BMAL2 (basic helix-loop-helix ARNT like 2)
- BNC1 (basonuclin zinc finger protein 1)
- CDH3 (cadherin 3)
- CEACAM19 (CEA cell adhesion molecule 19)
- CENPP (centromere protein P)
- CERS3 (ceramide synthase 3)
- CFAP251 (cilia and flagella associated protein 251)
- CGAS (cyclic GMP-AMP synthase)
- CLCA2 (chloride channel accessory 2)
- COL17A1 (collagen type XVII alpha 1 chain)
- CYP27C1 (cytochrome P450 family 27 subfamily C member 1)
- DNAH17 (dynein axonemal heavy chain 17)
- DSC2 (desmocollin 2)
- DSC3 (desmocollin 3)
- DSG3 (desmoglein 3)
- DSP (desmoplakin)
- DUSP7 (dual specificity phosphatase 7)
- FAT2 (FAT atypical cadherin 2)
- FBXO45 (F-box protein 45)
- FHIP1A (FHF complex subunit HOOK interacting protein 1A)
- FOSL1 (FOS like 1, AP-1 transcription factor subunit)
- FSCN1 (fascin actin-bundling protein 1)
- GJB2 (gap junction protein beta 2)
- GJB3 (gap junction protein beta 3)
- GJB5 (gap junction protein beta 5)
- GJB6 (gap junction protein beta 6)
- GNA15 (G protein subunit alpha 15)
- GPR87 (G protein-coupled receptor 87)
- GSDMC (gasdermin C)
- HES2 (hes family bHLH transcription factor 2)
- HR (HR lysine demethylase and nuclear receptor corepressor)
- HTR7 (5-hydroxytryptamine receptor 7)
- IFFO2 (intermediate filament family orphan 2)
- IL20RB (interleukin 20 receptor subunit beta)
- IL36G (interleukin 36 gamma)
- IL36RN (interleukin 36 receptor antagonist)
- IPPK (inositol-pentakisphosphate 2-kinase)
- ITGA6 (integrin subunit alpha 6)
- ITGB4 (integrin subunit beta 4)
- KCTD11 (potassium channel tetramerization domain containing 11)
- KLC3 (kinesin light chain 3)
- KLK9 (kallikrein related peptidase 9)
- KRT14 (keratin 14)
- KRT16 (keratin 16)
- KRT17 (keratin 17)
- KRT5 (keratin 5)
- KRT6A (keratin 6A)
- KRT6B (keratin 6B)
- KRT6C (keratin 6C)
- KRT75 (keratin 75)
- LAMB3 (laminin subunit beta 3)
- LTB4R2 (leukotriene B4 receptor 2)
- MAP7D1 (MAP7 domain containing 1)
- MAPK6 (mitogen-activated protein kinase 6)
- MAPKBP1 (mitogen-activated protein kinase binding protein 1)
- MEAK7 (MTOR associated protein MEAK7)
- MICALL1 (MICAL like 1)
- N4BP1 (NEDD4 binding protein 1)
- NECTIN1 (nectin cell adhesion molecule 1)
- NIPAL4 (NIPA like domain containing 4)
- NOD2 (nucleotide binding oligomerization domain containing 2)
- PANX1 (pannexin 1)
- PEDS1 (plasmanylethanolamine desaturase 1)
- PERP (p53 apoptosis effector related to PMP22)
- PGLYRP3 (peptidoglycan recognition protein 3)
- PGLYRP4 (peptidoglycan recognition protein 4)
- PKP1 (plakophilin 1)
- PKP3 (plakophilin 3)
- PLEC (plectin)
- PPP4R1 (protein phosphatase 4 regulatory subunit 1)
- PTGFRN (prostaglandin F2 receptor inhibitor)
- RNASE10 (ribonuclease A family member 10 (inactive))
- SACK1A (scaffolding CK1 anchoring protein A)
- SACK1B (scaffolding CK1 anchoring protein B)
- SACK1G (scaffolding CK1 anchoring protein G)
- SAMD9 (sterile alpha motif domain containing 9)
- SERPINB5 (serpin family B member 5)
- SFN (stratifin)
- SLC10A6 (solute carrier family 10 member 6)
- SLC2A1 (solute carrier family 2 member 1)
- SOWAHC (sosondowah ankyrin repeat domain family member C)
- SOX15 (SRY-box transcription factor 15)
- SPRR1B (small proline rich protein 1B)
- TENM2 (teneurin transmembrane protein 2)
- TM4SF19 (transmembrane 4 L six family member 19)
- TM4SF19-DYNLT2B (TM4SF19-DYNLT2B readthrough (NMD candidate))
- TMEM154 (transmembrane protein 154)
- TNS4 (tensin 4)
- TP63 (tumor protein p63)
- TRIM29 (tripartite motif containing 29)
- TRPV3 (transient receptor potential cation channel subfamily V member 3)
- TUBA4A (tubulin alpha 4a)
- TYMP (thymidine phosphorylase)
- ULBP2 (UL16 binding protein 2)
